Organism: Homo sapiens
Source: Harmonizome dataset KEA Substrates of Kinases
Set type: kinase
Association: substrate-kinase associations from low-throughput or high-throughput phosphoproteomics data
Measurement: association by data aggregation

Genes (2):
- BCR (BCR activator of RhoGEF and GTPase)
- GSK3B (glycogen synthase kinase 3 beta)

Gene set: MAP4K5
mitogen-activated protein kinase kinase kinase kinase 5. This gene encodes a member of the serine/threonine protein kinase family, that is highly similar to yeast SPS1/STE20 kinase. Yeast SPS1/STE20 functions near the beginning of the MAP kinase signal cascades that is essential for yeast pheromone response. This kinase was shown to activate Jun kinase in mammalian cells, which suggested a role in stress response. Two alternatively spliced transcript variants encoding the same protein have been described for this gene. [provided by RefSeq, Jul 2008] (NCBI Entrez Gene Database, 11183)
Link: http://www.ncbi.nlm.nih.gov/gene/11183
